Organism: Homo sapiens
Source: Harmonizome dataset GO Biological Process Annotations 2015
Set type: biological process

Genes (31):
- APOC2 (apolipoprotein C2)
- APOA2 (apolipoprotein A2)
- APOE (apolipoprotein E)
- SOAT1 (sterol O-acyltransferase 1)
- MPO (myeloperoxidase)
- PLTP (phospholipid transfer protein)
- APOM (apolipoprotein M)
- ACSL3 (acyl-CoA synthetase long chain family member 3)
- ABCA1 (ATP binding cassette subfamily A member 1)
- AGTR1 (angiotensin II receptor type 1)
- PLA2G7 (phospholipase A2 group VII)
- DGAT1 (diacylglycerol O-acyltransferase 1)
- LIPC (lipase C, hepatic type)
- PLA2G2A (phospholipase A2 group IIA)
- PLAGL2 (PLAG1 like zinc finger 2)
- LIPG (lipase G, endothelial type)
- CETP (cholesteryl ester transfer protein)
- APOC1 (apolipoprotein C1)
- ABCA7 (ATP binding cassette subfamily A member 7)
- APOB (apolipoprotein B)
- APOC3 (apolipoprotein C3)
- APOA5 (apolipoprotein A5)
- AGT (angiotensinogen)
- APOA1 (apolipoprotein A1)
- LCAT (lecithin-cholesterol acyltransferase)
- SCARB1 (scavenger receptor class B member 1)
- ABCA5 (ATP binding cassette subfamily A member 5)
- FECH (ferrochelatase)
- LPL (lipoprotein lipase)
- ABCG1 (ATP binding cassette subfamily G member 1)
- SOAT2 (sterol O-acyltransferase 2)

Gene list: plasma lipoprotein particle organization
A protein-lipid complex subunit organization process that results in the formation, disassembly, or alteration of a plasma lipoprotein particle. A plasma lipoprotein particle is a spherical particle with a hydrophobic core of triglycerides and/or cholesterol esters, surrounded by an amphipathic monolayer of phospholipids, cholesterol and apolipoproteins. (Gene Ontology, GO_0071827)
Link: http://amigo.geneontology.org/amigo/term/GO:0071827
